GO term: positive regulation of transcription by RNA polymerase II
Species: Xenopus tropicalis
Database: Gene Ontology annotations
Description: Any process that activates or increases the frequency, rate or extent of transcription from an RNA polymerase II promoter.
Identifier: GO:0045944
Synonyms: activation of transcription from RNA polymerase II promoter; positive regulation of transcription from Pol II promoter; positive regulation of transcription from RNA polymerase II promoter; stimulation of transcription from RNA polymerase II promoter; up regulation of transcription from RNA polymerase II promoter; up-regulation of transcription from RNA polymerase II promoter
Parent terms: is a regulation of transcription by RNA polymerase II; is a positive regulation of DNA-templated transcription
Regulates: positively regulates transcription by RNA polymerase II
Child terms with annotated genes: positive regulation of transcription of Notch receptor target (5); positive regulation of transcription elongation by RNA polymerase II (13); positive regulation of transcription initiation by RNA polymerase II (6); positive regulation of snRNA transcription by RNA polymerase II (1)
Aspect: biological process
Evidence codes: IBA biological aspect of ancestor; IEA electronic annotation; ISS sequence or structural similarity

Genes annotated directly (3):
- foxh1 (forkhead box H1): acts upstream of or within, ISS; IEA | involved in, IBA
- lmo4 (LIM domain only 4, gene 1): acts upstream of or within, ISS; IEA | involved in, IBA
- lmo4.2 (LIM domain only 4, gene 2): acts upstream of or within, ISS; IEA | involved in, IBA

Genes annotated directly: acts upstream of or within, IEA (55):
atmin, pax6l, zeb2, zmiz1, wnt8b, irf8, rax, lrp6, coe3l, runx2, irf6, nkx2-1, nhlh1, e4f1, kdm1a, lrp5, ndp, rax2, mtf1, runx3, pdx1, med1l, srf, isl1, phox2a,
gli1, wnt8a, gtf2f1, maml2, sp7, bptf, pax6, maml3, meis3, nhlh2, irf4, irf9, mlx, usf2, irf6.2, irf5, sall1, stat6, phox2b, meox2, irf10, zmiz2, runx1, maml1, LOC101730723,
irf3, tbl1xr1, bmpr2, nkx2-4, inhba

Genes annotated directly: acts upstream of or within, IEA | involved in, IBA (19):
isl2, rnf4, meis2, crebbp, pparg, nfat5, pknox2, myocd, mrtfb, mef2c, ppargc1a, nr2e3, pknox1, meis1, mef2d, ep300, mef2a, mrtfa, myos

Genes annotated directly: acts upstream of or within, ISS (22):
- irx3 (iroquois homeobox 3)
- pbx1 (pre-B-cell leukemia homeobox 1)
- foxc2 (forkhead box C2)
- foxc1 (forkhead box C1)
- pou2f1 (POU class 2 homeobox 1)
- egr1 (early growth response 1)
- irx2 (iroquois homeobox 2)
- cdk9 (cyclin-dependent kinase 9)
- crx (cone-rod homeobox)
- irx1 (iroquois homeobox 1)
- tbx6 (T-box 6)
- mcidas (multiciliate differentiation and DNA synthesis associated cell cycle protein)
- tcf21 (transcription factor 21)
- cdk12 (cyclin-dependent kinase 12)
- mkrn2 (makorin ring finger protein 2)
- zic3 (Zic family member 3)
- sox9 (SRY-box 9)
- cdx1 (caudal type homeobox 1)
- grhl2 (grainyhead like transcription factor 2)
- foxo1 (forkhead box O1)
- tbx1 (T-box 1)
- nap1l1 (nucleosome assembly protein 1 like 1)

Genes annotated directly: acts upstream of or within, ISS | involved in, IBA (9):
- sox2 (SRY-box 2)
- sox17a (SRY-box 17 alpha)
- znf750 (zinc finger protein 750)
- ldb1 (LIM domain binding 1)
- pbx2 (pre-B-cell leukemia homeobox 2)
- chuk (component of inhibitor of nuclear factor kappa B kinase complex)
- sox7 (SRY-box 7)
- akirin1 (akirin 1)
- tfap2b (transcription factor AP-2 beta)

Genes annotated directly: involved in, IBA (187):
atoh8, asxl2, smarcad1, olig4, ccdc71l, bclaf1, ciita, hoxc5, neurog3, kansl3, med19, thra, ccnk, vegfd, sox21, bcl9, thrap3, neurod2, zfpm2, usf3, jun, gpat3, tef, junb, atoh7,
brca1, hoxd4, hnrnpu, pprc1, bcl11b, gata2, sox11, taf3, ss18l1, mybl2, lpin2, neurod4, smad2, mcrs1, paxbp1, abhd14b, zfpm1, olig3, hnf4g, nr1d2, tfap2d, sox17b, ncoa3, wwtr1, asxl3,
med13, tfcp2, smarca2, bhlhe23, sox1, crtc1, nr1h2, sox15, nr1i3, smad3, myog, ss18, anks6, tfap2a, myb, ppard, sox4, gata3, setd3, ppara, nfatc2ip, nfatc3, casz1, gmeb2, asb4,
fubp3, hlf, rela, nr2c2, lpin1, dbp, hoxb4, ssbp2, gata4, nr1h5, nyap2, smarca4, max, lmo1, yap1, rxrb, spag8, kat2b, ssbp4, med12, gata6, neurog2, lpin3, bhlhe22, nfatc2,
med25, setd4, pbx3, ptma, nrip1, tfap2e, ccnc, lmo2, LOC116407984, gata1, dhx9, thrb, nr1i2, akirin2, pcbp3, ikbkb, jund.2, bcl9l, kat2a, gabpb1, ctnnb1, neurog1, gmeb1, tcf20, tp53,
hnf4a, srebf2, jund, dcaf6, mybl1, neurod6, kmt2c, tet3, nr1d1, lmo3, tfap2c, bclaf3, olig2, kmt2d, gata5, calcoco1, nfkb2, jup, npm1, bhlha15, LOC116409531, rxrg, hoxa4, sox3, ar,
ncoa1, neurod1, nfkb1, tet2, olig1, rel, rxra, tp63, crtc3, sox12, ccnt2, abra, ncoa6, nfatc4, hipk2, gabpb2, sox18, relb, tp53bp1, ldb2, cytl1, ankrd35, ccnt1, sox14, rfxank,
sbno2, prdm10, crtc2, asxl1, vdr, atxn7, hnf4b, ssbp3, atoh1, ppargc1b, nr1h4, tp73

Further genes annotated to more specific terms (19):
ell, ocel1.2, b3gnt3, wdr82, med18, sub1, psmc6, cdk13, btbd18, ell3, tox4, paxip1, med16, larp7, med24, cdc73, leo1, rbpj, ell2
